Disease: in situ carcinoma
Species: Drosophila melanogaster
Database: Alliance of Genome Resources disease annotations
Description: A carcinoma that is an early development defined by the absence of invasion of surrounding tissues.
Identifier: DOID:8719
Synonyms: Intraepithelial Carcinoma; Intraepithelial Neoplasm; Intraepithelial Neoplasms; Preinvasive Carcinoma
Parent terms: is a pre-malignant neoplasm; is a carcinoma
Child terms with annotated genes: prostate carcinoma in situ (27); breast carcinoma in situ (36); uterus carcinoma in situ (26)
Evidence codes: IEA electronic annotation

Associated genes (27):
- 14-3-3zeta (14-3-3zeta): marker via orthology, IEA based on SFN (Hsa)
- Akt (Akt kinase): marker via orthology, IEA based on AKT1 (Hsa)
- Alp1 (Alkaline phosphatase 1): marker via orthology, IEA based on ALPL (Hsa)
- Alp10 (Alkaline phosphatase 10): marker via orthology, IEA based on ALPL (Hsa)
- Alp11 (Alkaline phosphatase 11): marker via orthology, IEA based on ALPL (Hsa)
- Alp12 (Alkaline phosphatase 12): marker via orthology, IEA based on ALPL (Hsa)
- Alp2 (Alkaline phosphatase 2): marker via orthology, IEA based on ALPL (Hsa)
- Alp5 (Alkaline phosphatase 5): marker via orthology, IEA based on ALPL (Hsa)
- Alp6 (Alkaline phosphatase 6): marker via orthology, IEA based on ALPL (Hsa)
- Alp7 (Alkaline phosphatase 7): marker via orthology, IEA based on ALPL (Hsa)
- Alp8 (Alkaline phosphatase 8): marker via orthology, IEA based on ALPL (Hsa)
- Alp9 (Alkaline phosphatase 9): marker via orthology, IEA based on ALPL (Hsa)
- arm (armadillo): marker via orthology, IEA based on CTNNB1 (Hsa)
- CG33177 (uncharacterized protein): marker via orthology, IEA based on PTGES (Hsa)
- CG33178 (uncharacterized protein): marker via orthology, IEA based on PTGES (Hsa)
- CycB (Cyclin B): marker via orthology, IEA based on CCNB1 (Hsa)
- eg (eagle): marker via orthology, IEA based on ESR1 (Hsa)
- Lerp (lysosomal enzyme receptor protein): implicated via orthology, IEA based on IGF2R (Hsa)
- Mgstl (Microsomal glutathione S-transferase-like): marker via orthology, IEA based on PTGES (Hsa)
- phu (phurba tashi): marker via orthology, IEA based on ALPL (Hsa)
- Pten (Phosphatase and tensin homolog): marker via orthology, IEA based on PTEN (Hsa)
- Pvr (PDGF- and VEGF-receptor related): marker via orthology, IEA based on PDGFRA (Hsa)
- Rbf2 (Retinoblastoma-family protein 2): marker via orthology, IEA based on RB1 (Hsa)
- run (runt): implicated via orthology, IEA based on RUNX3 (Hsa)
- RunxA (Runt related A): implicated via orthology, IEA based on RUNX3 (Hsa)
- RunxB (Runt related B): implicated via orthology, IEA based on RUNX3 (Hsa)
- XRCC1 (XRCC1): implicated via orthology, IEA based on Xrcc1 (Rno)

Further genes annotated to more specific terms (65):
alpha-Cat Amacr Art4 ARY aurA BNIP3 bnl C901 Cdk4 CG10863 CG12951 CG16749 CG16998 CG32270 CG32271 CG32277 CG3795 CG9095 CG9436 CycD CycE CycG Cyp312a1 Cyp4ad1 dap
Det Diap1 Diap2 Dif dl dlg1 Egfr Fak Fas3 fz4 HDAC1 HDAC6 hep inaC kay lic LRP1 Med Meltrin Mkk4 Mlh1 Np p53 Pak pan
Phb1 Pkc53E Rrp1 Sb SF2 sima Skp2 spel1 Src42A Stat92E tefu Timp Top2 usp ZnT41F
